tRNA uridine(34) acetyltransferase activity
Arabidopsis thaliana, Gene Ontology annotations

Catalysis of the reaction: acetyl-CoA + H2O + S-adenosyl-L-methionine + uridine(34) in tRNA = 5'-deoxyadenosine + carboxymethyluridine(34) in tRNA + CoA + 2 H+ + L-methionine.

Identifier: GO:0106261
Parent terms: is a acetyltransferase activity; is a catalytic activity, acting on a tRNA
Aspect: molecular function
Evidence codes: IEA electronic annotation; ISS sequence or structural similarity

Genes annotated directly (1):
- ELO3 (radical SAM domain-containing protein / GCN5-related N-acetyltransferase (GNAT) family protein): enables, IEA; ISS
